# Short stature valvular heart disease

Organism: Homo sapiens
Source: Enrichr library Rare Diseases AutoRIF Gene Lists
Set type: genes associated with a disease
Resource: https://amp.pharm.mssm.edu/geneshot/

Genes (46):
FGF2, ADAMTSL2, CR2, SOS1, SHOX, FOXC1, PTPN11, KIT, MAL, ELN, MCPH1, BRAF, CA2, MTOR, PALM, INHA, GTF2I, CHST3, IRS1, GTF2IRD1, SRC, COL1A1, GTF2IRD2, RAF1, FOXF2,
ELK1, MAP2K1, FES, ATR, LTBP3, HRAS, COL1A2, RPA1, RIT1, MAP2K2, RFC2, NF1, GALNS, SHOC2, FBN1, GLB1, NRAS, NAGLU, FER, MVP, KRAS
